Organism: Homo sapiens
Source: Probes & Drugs

Targets (143):
- CYP2C19 (cytochrome P450 family 2 subfamily C member 19): biochemical pActivity 4.8
- SYK (spleen associated tyrosine kinase): biochemical pActivity 4.92; cellular pActivity 5.35
- REP: biochemical pActivity 4.84
- SLC22A1 (solute carrier family 22 member 1): cellular pActivity 4.34
- RPS6KA3 (ribosomal protein S6 kinase A3): cellular pActivity 5.36
- METTL14 (methyltransferase 14, N6-adenosine-methyltransferase non-catalytic subunit): biochemical pActivity 5.21
- CYP2C9 (cytochrome P450 family 2 subfamily C member 9): biochemical pActivity 4.5
- CSNK2A2 (casein kinase 2 alpha 2): biochemical pActivity 6.46
- CYP1A1 (cytochrome P450 family 1 subfamily A member 1): biochemical pActivity 5.9
- HSD17B8 (hydroxysteroid 17-beta dehydrogenase 8): biochemical pActivity 5.75
- YES1 (YES proto-oncogene 1, Src family tyrosine kinase): biochemical pActivity 5.62
- METTL3 (methyltransferase 3, N6-adenosine-methyltransferase complex catalytic subunit): biochemical pActivity 5.21
- ABCB1 (ATP binding cassette subfamily B member 1): cellular pActivity 4.71
- ALOX15 (arachidonate 15-lipoxygenase): biochemical pActivity 5.6
- CDK5R1 (cyclin dependent kinase 5 regulatory subunit 1): biochemical pActivity 5.42
- FABZ: biochemical pActivity 5.12
- GAA (alpha glucosidase): biochemical pActivity 4.6
- PRSS1 (serine protease 1): biochemical pActivity 4.45
- TNKS2 (tankyrase 2): biochemical pActivity 5.96
- STAT3 (signal transducer and activator of transcription 3): inhibitor
- KDM4E (lysine demethylase 4E): biochemical pActivity 4.97
- FLT3 (fms related receptor tyrosine kinase 3): biochemical pActivity 6.08
- POS-1: biochemical pActivity 4.22
- MMP2 (matrix metallopeptidase 2): biochemical pActivity 4.92
- MMP3 (matrix metallopeptidase 3): biochemical pActivity 4.79
- AURKB (aurora kinase B): biochemical pActivity 5.41
- ADORA1 (adenosine A1 receptor): biochemical pActivity 5.8
- LAP3 (leucine aminopeptidase 3): biochemical pActivity 4.3
- CYP19A1 (cytochrome P450 family 19 subfamily A member 1): biochemical pActivity 5.92; cellular pActivity 5.6
- GATA4 (GATA binding protein 4): cellular pActivity 4.66
- LEF: biochemical pActivity 5.3
- XDH (xanthine dehydrogenase): biochemical pActivity 5.32
- APP (amyloid beta precursor protein): biochemical pActivity 5.19
- CSNK2A1 (casein kinase 2 alpha 1): biochemical pActivity 6.46
- CA12 (carbonic anhydrase 12): biochemical pActivity 7.22
- GLO1 (glyoxalase I): biochemical pActivity 5.11
- AVPR1A (arginine vasopressin receptor 1A): biochemical pActivity 4.71
- TNKS (tankyrase): biochemical pActivity 5.62
- UREB: biochemical pActivity 4.45
- PIM1 (Pim-1 proto-oncogene, serine/threonine kinase): biochemical pActivity 5.8
- PKMYT1 (protein kinase, membrane associated tyrosine/threonine 1): biochemical pActivity 5.82
- IP6K2 (inositol hexakisphosphate kinase 2): biochemical pActivity 5.89
- SLC6A3 (solute carrier family 6 member 3): cellular pActivity 5.84
- POLH (DNA polymerase eta): biochemical pActivity 4.9
- MAOA (monoamine oxidase A): biochemical pActivity 5.31
- CYP2D6 (cytochrome P450 family 2 subfamily D member 6 (gene/pseudogene)): biochemical pActivity 4.5
- TOP1 (DNA topoisomerase I): inhibitor; biochemical pActivity 5.74
- CYP1A2 (cytochrome P450 family 1 subfamily A member 2): biochemical pActivity 6.04
- DRD4 (dopamine receptor D4): biochemical pActivity 4.4
- CCNB1 (cyclin B1): biochemical pActivity 5.21
- MAPK14 (mitogen-activated protein kinase 14): biochemical pActivity 4.74
- ACHE (acetylcholinesterase (Yt blood group)): biochemical pActivity 4.18
- MEX-5: biochemical pActivity 4.51
- HIF1A (hypoxia inducible factor 1 subunit alpha): biochemical pActivity 6.4
- CSNK2B (casein kinase 2 beta): biochemical pActivity 6.46
- SETD7 (SET domain containing 7, histone lysine methyltransferase): cellular pActivity 5.22
- CD38 (CD38 molecule): biochemical pActivity 5.09
- LMNA (lamin A/C): biochemical pActivity 5.5
- CA3 (carbonic anhydrase 3): biochemical pActivity 5.27
- MAPK10 (mitogen-activated protein kinase 10): biochemical pActivity 5.64
- MMP13 (matrix metallopeptidase 13): biochemical pActivity 4.87
- CCNB3 (cyclin B3): biochemical pActivity 5.21
- AKR1B10 (aldo-keto reductase family 1 member B10): cellular pActivity 5.04
- CSNK2A3 (casein kinase 2 alpha 3): biochemical pActivity 6.46
- CYP1B1 (cytochrome P450 family 1 subfamily B member 1): biochemical pActivity 7.1
- ALDH1A1 (aldehyde dehydrogenase 1 family member A1): biochemical pActivity 4.88
- PSMB5 (proteasome 20S subunit beta 5): cellular pActivity 5.86
- FFP: biochemical pActivity 4.2
- SIRT6 (sirtuin 6): biochemical pActivity 5.72
- MAOB (monoamine oxidase B): biochemical pActivity 4.22
- TAS2R39 (taste 2 receptor member 39): agonist; biochemical pActivity 5.14
- SLCO2B1 (solute carrier organic anion transporter family member 2B1): cellular pActivity 5.41
- ELANE (elastase, neutrophil expressed): biochemical pActivity 4.95
- DXR: biochemical pActivity 5.47
- FTO (FTO alpha-ketoglutarate dependent dioxygenase): biochemical pActivity 5.12
- SMN1 (survival of motor neuron 1, telomeric): biochemical pActivity 5.05
- NKX2-5 (NK2 homeobox 5): cellular pActivity 4.66
- CYP3A4 (cytochrome P450 family 3 subfamily A member 4): biochemical pActivity 5.3
- IPMK (inositol polyphosphate multikinase): biochemical pActivity 5.26
- MKNK2 (MAPK interacting serine/threonine kinase 2): biochemical pActivity 6.24
- ABCG2 (ATP binding cassette subfamily G member 2 (JR blood group)): cellular pActivity 5.05
- GSK3B (glycogen synthase kinase 3 beta): biochemical pActivity 6.1
- FASN (fatty acid synthase): biochemical pActivity 4.2
- TSHR (thyroid stimulating hormone receptor): biochemical pActivity 4.4
- HDAC6 (histone deacetylase 6): biochemical pActivity 5.84
- MKNK1 (MAPK interacting serine/threonine kinase 1): cellular pActivity 6.75
- SLC22A2 (solute carrier family 22 member 2): cellular pActivity 4.39
- NEU1 (neuraminidase 1): biochemical pActivity 5.37
- PPARG (peroxisome proliferator activated receptor gamma): cellular pActivity 5.64
- MMP12 (matrix metallopeptidase 12): biochemical pActivity 6.01
- ADAMTS4 (ADAM metallopeptidase with thrombospondin type 1 motif 4): biochemical pActivity 5.01
- FABI: biochemical pActivity 5.7
- THRB (thyroid hormone receptor beta): biochemical pActivity 4.35
- AMY1A (amylase alpha 1A): biochemical pActivity 4.74
- TTR (transthyretin): biochemical pActivity 5.19
- MMP9 (matrix metallopeptidase 9): biochemical pActivity 5.25
- ALOX12 (arachidonate 12-lipoxygenase, 12S type): biochemical pActivity 5.2
- CDK2 (cyclin dependent kinase 2): biochemical pActivity 4.7
- MEN1 (menin 1): biochemical pActivity 4.7
- KMT2A (lysine methyltransferase 2A): biochemical pActivity 4.7
- SNCA (synuclein alpha): cellular pActivity 4.55
- CA2 (carbonic anhydrase 2): biochemical pActivity 5.43
- M1AAP: biochemical pActivity 4.64
- ARG1 (arginase 1): biochemical pActivity 5.05
- RORC (RAR related orphan receptor C): biochemical pActivity 4.75
- GLA (galactosidase alpha): biochemical pActivity 4.3
- POLB (DNA polymerase beta): biochemical pActivity 5.15
- GPR35 (G protein-coupled receptor 35): cellular pActivity 5.14
- TYR (tyrosinase): cellular pActivity 4.22
- CDK1 (cyclin dependent kinase 1): biochemical pActivity 5.21
- KRAS (KRas proto-oncogene, GTPase): cellular pActivity 4.28
- HSD17B10 (hydroxysteroid 17-beta dehydrogenase 10): biochemical pActivity 4.9
- GALK1 (galactokinase 1): biochemical pActivity 4.33
- DPP4 (dipeptidyl peptidase 4): biochemical pActivity 6.92
- QPCTL (glutaminyl-peptide cyclotransferase like): biochemical pActivity 5.03
- LPCAT1 (lysophosphatidylcholine acyltransferase 1): inhibitor
- MAPT (microtubule associated protein tau): biochemical pActivity 4.75
- OLR1 (oxidized low density lipoprotein receptor 1): biochemical pActivity 5.49
- S: biochemical pActivity 4.97
- UREA: biochemical pActivity 4.45
- CDK5 (cyclin dependent kinase 5): biochemical pActivity 5.42
- MMP1 (matrix metallopeptidase 1): biochemical pActivity 5.52
- BACE1 (beta-secretase 1): biochemical pActivity 6.28
- TAS2R14 (taste 2 receptor member 14): agonist; biochemical pActivity 5.22
- LPCAT2 (lysophosphatidylcholine acyltransferase 2): inhibitor
- MMP7 (matrix metallopeptidase 7): biochemical pActivity 4.17
- ALOX5 (arachidonate 5-lipoxygenase): biochemical pActivity 5.8
- SLC16A1 (solute carrier family 16 member 1): biochemical pActivity 6.39
- RECQL (RecQ like helicase): biochemical pActivity 5.05
- BLM (BLM RecQ like helicase): biochemical pActivity 4.7
- CA4 (carbonic anhydrase 4): biochemical pActivity 6.53
- DAPK1 (death associated protein kinase 1): biochemical pActivity 4.68
- DPP3 (dipeptidyl peptidase 3): biochemical pActivity 4.66
- AKR1B1 (aldo-keto reductase family 1 member B): biochemical pActivity 6.22; cellular pActivity 5.5
- CCNB2 (cyclin B2): biochemical pActivity 5.21
- CA1 (carbonic anhydrase 1): biochemical pActivity 5.66
- CA7 (carbonic anhydrase 7): biochemical pActivity 8.33
- PBRM1 (polybromo 1): biochemical pActivity 4.89
- ADAMTS5 (ADAM metallopeptidase with thrombospondin type 1 motif 5): biochemical pActivity 4.91
- HPGD (15-hydroxyprostaglandin dehydrogenase): biochemical pActivity 4.95
- GSK3A (glycogen synthase kinase 3 alpha): biochemical pActivity 6.1
- PARP1 (poly(ADP-ribose) polymerase 1): biochemical pActivity 5.38
- NOX4 (NADPH oxidase 4): cellular pActivity 6.07

Compound: LUTEOLIN
